Gene list: abnormal epidermis suprabasal layer morphology
Species: Mus musculus (genes given as human orthologs)
Database: Harmonizome dataset MPO Gene-Phenotype Associations
Description: any structural anomaly of the suprabasal layer of the epidermis (Mammalian Phenotype Ontology, MP_0001233)
Link: http://www.informatics.jax.org/searches/Phat.cgi?id=MP:0001233
Set type: phenotype
Association: gene-phenotype associations from phenotyping studies of knockout mice
Measurement: association by various assays depending on phenotype

Genes (11):
CHUK IRF6 KRT10 LAMA3 RIPK4 PLCD1 ITGB4 SAV1 IKBKG CD109 RUNX2
